Organism: Homo sapiens
Source: Rat Genome Database disease ontology annotations
Evidence codes: IAGP association of genotype and phenotype

Genes annotated directly (1):
- MRPL44 (mitochondrial ribosomal protein L44): IAGP from OMIM; IAGP from ClinVar PMID:23315540; IAGP from ClinVar PMID:25741868; 1 more

Disease: combined oxidative phosphorylation deficiency 16
A combined oxidative phosphorylation deficiency that has material basis in homozygous or compound heterozygous mutation in the MRPL44 gene on chromosome 2q36.1.
Identifier: DOID:0111469
Synonyms: COXPD16; infantile hypertrophic cardiomyopathy due to MRPL44 deficiency
Parent terms: is a autosomal recessive disease; is a combined oxidative phosphorylation deficiency
